Organism: Caenorhabditis elegans
Source: WormBase anatomy annotations

Genes expressed here (35):
- atp-2 (ATP synthase subunit beta, mitochondrial): WBPaper00024944
- ccpp-1 (Cytosolic carboxypeptidase 1): WBPaper00040278
- cho-1 (High-affinity choline transporter 1): WBPaper00049020
- cil-7 (CILiary localization): WBPaper00046900 | enriched, WBPaper00049001
- cwp-5 (Coexpressed With Polycystins): WBPaper00036024 | enriched, WBPaper00049001
- cysl-1 (Cysteine synthase 1): WBPaper00040881
- daf-19 (RFX-like transcription factor daf-19): WBPaper00037652 | enriched, WBPaper00049001
- egl-46 (Transcription factor egl-46): WBPaper00006247
- enpp-1 (Ectonucleotide pyrophosphatase/phosphodiesterase C27A7.1;NUC domain-containing protein): WBPaper00062669
- flp-5 (GAKFIRF-amide): WBPaper00024197 | enriched, WBPaper00049001
- klp-6 (Kinesin-like protein): WBPaper00025021 | enriched, WBPaper00049001
- lov-1 (Location of vulva defective 1): WBPaper00003680; WBPaper00005642; WBPaper00024944 | enriched, WBPaper00049001
- mab-21 (Protein male abnormal 21): WBPaper00004801
- mab-3 (Protein male abnormal 3): uncertain, WBPaper00004324
- mapk-15 (Mitogen-activated protein kinase 15): WBPaper00051560 | enriched, WBPaper00049001
- mcm-3 (DNA replication licensing factor MCM3): WBPaper00062669
- nlp-8 (SFDRMGGTEFGLM): WBPaper00004975
- nphp-1 (Nephrocystin-1-like protein): WBPaper00025076
- nphp-2 (ANK_REP_REGION domain-containing protein): WBPaper00040842
- nphp-4 (uncharacterized protein): WBPaper00025076 | enriched, WBPaper00049001
- npr-10 (G-protein coupled receptors family 1 profile domain-containing protein): uncertain, WBPaper00061871
- ntr-1 (G-protein coupled receptors family 1 profile domain-containing protein;Nematocin receptor 1): uncertain, WBPaper00041684
- osm-6 (Intraflagellar transport protein 52 C-terminal domain-containing protein): WBPaper00045644
- osm-9 (Ion transport domain-containing protein): WBPaper00031243
- pkd-2 (Polycystin-2): WBPaper00003680; WBPaper00004854; WBPaper00005642; 5 more | enriched, WBPaper00049001
- pros-1 (Homeobox protein prospero homolog 1): WBPaper00006247
- rig-6 (Contactin rig-6): WBPaper00041705
- sid-2 (Systemic RNA interference defective protein 2): WBPaper00062669
- stam-1 (Signal transducing adapter molecule 1): WBPaper00030801
- tba-6 (Tubulin alpha chain): WBPaper00036195 | enriched, WBPaper00049001
- tba-9 (Tubulin alpha chain): uncertain, WBPaper00036195
- tbb-4 (Tubulin beta-4 chain): enriched, WBPaper00049001 | uncertain, WBPaper00036195
- ttll-11 (Tubulin polyglutamylase ttll-11): WBPaper00053343 | enriched, WBPaper00049001
- unc-17 (Vesicular acetylcholine transporter unc-17): WBPaper00049020
- unc-7 (Innexin;Innexin unc-7): WBPaper00047129 | enriched, WBPaper00049001

Genes expressed here: enriched, WBPaper00049001 (318):
acc-4, act-5, aex-3, amt-3, ant-1.1, asic-2, B0303.14, B0496.11, bbs-1, best-9, blos-8, bre-2, C03C10.7, C03H5.6, C05D12.7, C08E3.1, C08E3.13, C09G1.2, C09G1.4, C13F10.6, C14H10.3, C18F10.2, C24A3.1, C24A3.2, C33A12.4,
C34F6.10, C35A11.3, C35D10.12, C41G7.7, C44B11.1, C44F1.1, C49F8.1, C49G7.12, C56E10.3, C56E6.4, cab-1, cah-1, cah-6, casy-1, CC8.3, ccpp-6, cdkl-1, cepr-104.3, cfi-1, cgef-1, cha-1, che-10, cka-2, ckb-1, cla-1,
clc-31, clec-113, clec-114, clec-164, clec-179, clec-188, clec-194, clec-255, clip-1, cng-1, cpx-1, cpx-2, ctdh-1, cutl-15, cutl-29, cwp-1, cwp-2, cwp-3, cwp-4, cyp-33E2, cyp-34A3, daf-37, daf-5, ddn-2, ddn-3,
del-4, dgk-1, dlk-1, dop-5, drn-1, dyf-18, dyf-19, dyf-2, dyf-5, dyn-1, E02A10.3, E02H9.6, eef-1A.2, egas-1, egas-3, egas-4, egl-18, egl-21, egl-3, elmd-1, elo-9, ergi-1, F01E11.3, F02C12.2, F02E11.7,
F10E7.9, F13B6.3, F13H8.6, F14D7.12, F15E6.9, F15H10.7, F26C11.3, F28E10.1, F28F9.2, F28F9.3, F28H6.7, F31F4.17, F31F7.2, F38A1.15, F38B6.8, F40F8.12, F49C5.12, F49C5.7, F54B8.4, F54C9.7, F54G2.1, F57C7.4, F58F9.4, F59A6.3, F59B8.1,
famh-161, fbxa-100, fbxa-67, fbxb-69, fipr-1, fipr-7, fkh-8, flp-11, flp-13, flp-14, flp-16, flp-17, flp-19, flp-20, flp-22, flp-27, flp-34, frm-8, fut-5, gem-1, glb-28, glc-4, gst-28, gst-37, gtnt-10,
H03A11.2, H11E01.3, ida-1, ift-139, ift-81, iglr-3, ins-17, irk-1, jnk-1, K02F2.5, K04F10.2, K07C11.10, K08C9.5, K08F8.7, kin-29, lag-2, lec-10, lec-9, lgc-20, lgc-41, M88.3, maph-9, mec-8, mfsd-6, mig-39,
mihp-1, mks-3, myrf-1, ncs-2, ndrr-2, nekl-1, nekl-4, nhr-45, nhr-54, nhr-70, nhx-8, nlf-1, nlp-1, nlp-10, nlp-16, nlp-18, nlp-43, nlp-47, nlp-48, nlp-51, nlp-57, nlp-61, npr-27, npr-43, npr-44,
nrsn-1, nssp-14, nssp-15, nssp-17, nssp-24, nssp-28, nssp-38, nssp-59, nssp-60, nssp-67, nssp-70, nssp-71, nssp-75, nssp-81, nssp-82, osm-12, osm-5, osta-1, osta-2, pacl-1, pals-19, paml-1, paml-2, parg-2, pde-3,
pde-4, peli-1, pgal-1, pghm-1, pmk-1, prhg-1, ptl-1, ptp-8, pugs-4, R02E12.5, R102.1, R102.2, rab-28, rab-3, rgef-1, rgs-1, rgs-4, ric-4, rimb-1, rom-2, rund-1, sad-1, sbt-1, ser-5, snt-1,
snt-4, snt-6, srr-7, srt-6, srw-86, str-183, str-79, sup-37, swt-4, T01G6.1, T02E1.8, T02H6.7, T04A8.18, T04F8.3, T04F8.9, T05F1.7, T06D8.2, T08G11.3, T09D3.9, T10B5.4, T14G11.1, T23F2.3, T24A6.7, T27F6.6, T28B4.2,
tag-180, talp-3, tat-6, tbx-2, tmem-132, tmem-145, tpan-1, tppp-1, trf-1, trf-2, trx-5, twk-2, txt-19, unc-11, unc-41, unc-44, unc-54, W04G3.5, W05B5.1, W05H12.1, W07G1.1, wdr-31, wdr-60, Y17D7B.10, Y17G9B.11,
Y26D4A.5, Y38E10A.2, Y41E3.6, Y43F8B.10, Y44A6D.5, Y44A6D.6, Y50D4B.1, Y53G8AL.3, Y54G2A.26, Y75B8A.33, Y97E10C.1, ZC21.10, ZC487.1, ZC581.9, zip-2, ZK380.2, ZK563.2, znf-474

Structure: HOB
Neuron class of one male-specific sensory neuron associated with hook sensillum, receptor anterior to cloaca in male.
Identifier: WBbt:0004761
Parent terms: is a HO neuron
